# 1,4-dihydroxy-2-naphthoyl-CoA synthase activity

Organism: Escherichia coli K-12
Source: Gene Ontology annotations
Aspect: molecular function
Evidence codes: EXP inferred from experiment; IBA biological aspect of ancestor; IDA direct assay; IEA electronic annotation

Catalysis of the reaction: 2-succinylbenzoyl-CoA + H+ = 1,4-dihydroxy-2-naphthoyl-CoA + H2O.

Genes annotated directly (1):
- menB (1,4-dihydroxy-2-naphthoyl-CoA synthase): enables, IDA PMID:1629162; IDA PMID:20643650; EXP PMID:21830810; EXP PMID:22606952; 4 more

Identifier: GO:0008935
Parent terms: is a oxo-acid-lyase activity
